Organism: Homo sapiens
Source: Harmonizome dataset DISEASES Text-mining Gene-Disease Association Evidence Scores
Set type: disease
Association: gene-disease associations from automated text-mining of biomedical literature
Measurement: association by text-mining

Genes (75):
F5, SERPINH1, MTHFR, F2, PROS1, SERPINC1, PAPPA, APEH, AFP, OR2T33, NOTCH1, TFPI2, F3, PROZ, EBAG9, ENTREP3, THBD, DGKB, MTHFD1, OR10K2, SRPX2, OR10T2, TFPI, F7, OR4F29,
PGF, FLT1, ARR3, SERPINA10, CSH1, CSH2, ARRB1, F12, DFFA, F8, PEX10, CPVL, PARVA, SLC19A1, PRKCA, CORIN, DYNLRB1, APOH, COX5A, RHD, BHMT, TIRAP, HES2, GPT, AGT,
PPT1, ACOT13, CAMK2B, PROC, GOT1, CDK11A, MTR, OR10R2, GOT2, GLS2, NR1H3, FGR, BBS1, KCNJ13, OR10K1, MIXL1, IRAK1, PER1, SOCS2, PLG, BCS1L, SERPINF2, CPN1, FDPS, RHCE

Gene list: placental abruption
A placenta disease that is characterized by separation of the placental lining from the uterus of the mother. (Human Disease Ontology, DOID_9667)
